Organism: Homo sapiens
Source: Harmonizome dataset DisGeNET Gene-Phenotype Associations
Set type: phenotype
Association: gene-phenotype associations curated from genetic association studies
Measurement: genetic association by data aggregation from genome-wide association and other genetic association studies

Genes (565):
AANAT, ABCB9, ABCC2, ACP7, ADAM12, ADAR, ADCY2, ADGRB1, AFF1, AFF3, AKAP6, ALMS1, AMBRA1, AMIGO1, ANAPC4, ANKRD45, AP2B1, APBA1, ARFGEF2, ARHGAP15, ARHGAP39, ARHGEF11, ARHGEF12, ARID1B, ARID2,
ARL17B, ARMH3, ARPP21, ARSI, AS3MT, ATAD2B, ATF7IP, ATP23, ATP2A1, ATP2A2, ATXN1, ATXN2L, ATXN7L2, AUTS2, B4GALT2, BACE2, BAIAP2, BANK1, BBX, BCAR3, BCL11A, BLOC1S2, BMPR2, BNIP3L, BRD3,
BRWD1, BSN, BTN2A1, BTN2A2, BTN3A1, BTN3A2, C12orf76, C2, C3orf49, CACNA1C, CACNA1D, CACNA1E, CACNA1I, CACNA2D2, CACNA2D3, CACNB2, CADM2, CADM3, CALN1, CALU, CAMK1D, CAMKV, CARMIL1, CCDC134, CCDC136,
CCDC14, CCDC85A, CCT7, CD19, CDC14B, CDC42, CDH2, CDH9, CDHR4, CDK2AP1, CDKAL1, CELSR3, CENPE, CENPO, CEP192, CEP57, CFAP251, CFAP99, CHRNA3, CHST10, CKB, CKM, CLCN2, CLIP4, CLN3,
CLSTN2, CNBD2, CNTN4, COA8, COG5, COL11A1, COL16A1, CORO1C, CPEB1, CPN1, CPNE1, CRTC2, CSE1L, CSMD2, CSRNP3, CTNNA2, CTNNA3, CUX1, CWC27, CYB561D1, CYP21A2, CYP2D7, CYSTM1, DAG1, DBN1,
DCAF1, DCAF5, DCC, DCDC2, DDN, DDX27, DENND4A, DENND5B, DENND6B, DEPDC1B, DEPDC5, DHRS11, DLL4, DMXL2, DNAH1, DNAJB4, DOCK2, DOT1L, DPP4, DPP8, DPYD, DYSF, EEA1, EFL1, EFNA5,
EIF5B, ELAVL2, ELOVL7, ELSPBP1, EPHA3, EPHA5, EPN2, ERBB3, ERBB4, ERG, ERLIN1, ESR2, ESRRG, EXD2, EXD3, EXOC4, EXT1, FAM120A, FAM184A, FAM193A, FARP1, FAT3, FBXL17, FBXO41, FHIP1A,
FLOT1, FLRT1, FNBP4, FNIP2, FOXN3, FOXO3, FOXO6, FOXP1, FOXP2, FSCN3, FTCDNL1, FURIN, FXR1, GABRA2, GAD1, GALNT10, GATAD2B, GATB, GBF1, GDA, GGNBP2, GIGYF2, GIPC2, GKAP1, GLCCI1,
GNB5, GNL3, GOSR1, GPD2, GPM6A, GPR158, GPR26, GRIA4, GRID2, GRK6, GRM3, H2AC6, H2BC15, H2BC7, HABP4, HACD3, HAT1, HBEGF, HCRTR1, HDGFL2, HFE, HLA-A, HLA-B, HOOK2, HSD17B11,
HSF5, HTT, IFT81, IGF2BP1, IGF2BP2, IGFBP7, IGSF11, IGSF9B, IKZF4, IL27, IMMP2L, INIP, INO80, IP6K1, IP6K2, IP6K3, IST1, ITIH1, IVD, JMJD1C, KALRN, KANSL1, KATNAL2, KCNB1, KCNC2,
KCNH3, KCNH5, KCNJ3, KCNN2, KIF16B, KLC1, KLHDC8B, KLHL2, KMT2D, KMT2E, LARGE1, LDB1, LINC02210-CRHR1, LINGO1, LMF1, LONRF2, LRP1B, LRPPRC, LRRC14, LRRN2, LUZP2, LYG2, LYL1, MACROD1, MACROD2,
MAD1L1, MAML2, MAML3, MAN2A1, MAP4, MAP9, MAPKAP1, MAPT, MAST1, MAST3, MED26, MED27, MEF2C, METTL13, MGAT3, MMACHC, MPHOSPH9, MRC2, MRTFA, MSANTD1, MSH5, MSRA, MTCH2, MTMR2, MTMR4,
MYBPHL, MYH11, MYH15, MYLK, MYO6, NAALAD2, NAGA, NAV1, NAV2, NCAM1, NCAPG, NCOA1, NCOA2, NDE1, NDST3, NDUFA2, NDUFAF2, NEGR1, NEK4, NET1, NFATC2IP, NFIB, NFIX, NISCH, NKIRAS1,
NLN, NMNAT2, NOVA1, NPAS1, NPC1, NPIPB8, NR1D2, NREP, NRGN, NRL, NRXN1, NSF, NT5DC2, NTM, NTRK3, OGA, OLFM4, OR12D3, OR5V1, PALM, PALS2, PAM, PAX5, PBRM1, PCDH17,
PCGF3, PCK2, PDE1C, PDE4D, PDIA6, PDXDC1, PEF1, PHACTR3, PHETA2, PHF2, PHF20, PI4K2B, PINK1, PIP5K1B, PISD, PITPNM2, PKD1L3, PLCB1, PLCL1, PLCL2, POM121, POM121L2, POU3F2, POU6F2, PPA2,
PPIP5K2, PPM1E, PPP1R16B, PPP3R1, PRDM14, PREX1, PRKAG1, PRKAR2A, PRKAR2B, PRKD1, PRPF40B, PSMA5, PTCH1, PTGER3, PTPRF, PTPRK, PTPRN2, PTPRO, PURG, QNG1, RAB11A, RAB11FIP5, RAB21, RABEP2, RABGAP1L,
RAI1, RALYL, RAP1A, RAPGEF4, RARG, RBFOX1, RBL2, RBM23, RBM5, RBM6, RBMS1, RECQL4, REEP3, RERE, RFT1, RFTN2, RGS6, RHOA, RIMS2, RMC1, RMDN1, RNF182, RNF4, RNF43, RORA,
RPL15, RRN3, RTF1, RUNX1T1, RXRA, SAXO2, SBK1, SCG3, SCMH1, SCN2A, SDCCAG8, SEH1L, SEMA3F, SEMA6D, SEPTIN3, SEPTIN4, SF3B1, SFMBT1, SGCZ, SGF29, SH2B1, SH3RF3, SHANK3, SHISA9, SIX3,
SKAP1, SLC17A1, SLC17A4, SLC22A23, SLC25A12, SLC39A8, SLC4A10, SLFNL1, SMARCAL1, SMG7, SMPD3, SNAP91, SND1, SNX29, SORCS3, SORT1, SPCS1, SPHKAP, SPI1, SPMIP2, SPNS1, SPPL2A, SPRED2, SREBF2, SREK1IP1,
SRPK2, ST3GAL3, STAB1, STAG1, STAU1, STIMATE, STIMATE-MUSTN1, STK24, STUM, SULT1A1, SUPT4H1, SYNGR1, SYPL2, SYT1, SYT7, TAF15, TANC2, TANK, TAOK2, TASOR, TBR1, TCF20, TCF4, TEAD1, TEF,
TET2, TEX14, TGFBRAP1, THOC7, THRB, THSD7A, THSD7B, TINAGL1, TMBIM6, TMEM170B, TMOD2, TMOD3, TNRC6A, TOMM40, TRAIP, TRIM23, TRIM31, TRIM37, TRIOBP, TRMT61A, TSGA10, TSNARE1, TTBK1, TTC29, TTLL11,
TTLL7, TUBA1C, TUT4, TXNDC12, UBE2D3, UBN1, ULK4, UNC79, UQCC5, USP4, USP50, VAC14, VGLL3, VWC2L, WBP2NL, WNT3, WNT4, WRAP53, WRN, WWP2, XPO4, XRCC6, ZEB2, ZFP57, ZFTRAF1,
ZFYVE1, ZFYVE9, ZMIZ2, ZNF19, ZNF335, ZNF365, ZNF385B, ZNF536, ZNF638, ZNF800, ZNF804A, ZNF821, ZNF823, ZNFX1, ZSWIM6

Gene set: Intelligence
The ability to learn and to deal with new situations and to deal effectively with tasks involving abstractions. (Experimental Factor Ontology, EFO_0004337)
Link: https://www.disgenet.org/browser/0/1/0/C0021704
